# GOCC_SODIUM_CHANNEL_COMPLEX

Organism: Mus musculus
Source: MSigDB 2026.2.Mm, GO cellular component

sodium channel complex

Members (31):
Grik4, Grik2, Nalf1, Unc80, Grik5, Scn8a, Scn2b, Scn7a, Gria4, Scn4a, Scn2a, Scnn1g, Cacna1h, Scnn1b, Nalcn, Scn11a, Scn9a, Scn1b, Scn5a, Grik3, Cacna1i, Scn3a, Cacna1g, Unc79, Trpm4,
Scn3b, Scn4b, Scnn1a, Scn10a, Grik1, Scn1a

Exact source: GO:0034706
